Disease: congenital nonspherocytic hemolytic anemia 2
Species: Xenopus tropicalis
Database: Alliance of Genome Resources disease annotations
Description: A congenital nonspherocytic hemolytic anemia that has material basis in homozygous or compound heterozygous mutation in the PKLR gene on chromosome 1q22.
Identifier: DOID:0111077
Synonyms: CNSHA2; hemolytic anemia due to red cell pyruvate kinase deficiency; PK deficiency; pyruvate kinase deficiency; pyruvate kinase deficiency of erythrocyte; pyruvate kinase deficiency of red cells
Parent terms: is a autosomal recessive disease; is a congenital nonspherocytic hemolytic anemia; is a Pyruvate Metabolism, Inborn Errors
Evidence codes: IEA electronic annotation

Associated genes (1):
- pklr (pyruvate kinase L/R): implicated via orthology, IEA based on PKLR (Hsa), Pklr (Mmu)
